# hsa-miR-765

Organism: Homo sapiens
Source: miRecords validated targets

Validated targets (1):
- NTRK3 (neurotrophic receptor tyrosine kinase 3): PMID 19370765
